5'-nucleotidase activity (GO:0008253)
Mus musculus, miEAA, GO Annotations indirect mature

microRNAs (5):
mmu-miR-17-5p, mmu-miR-15a-5p, mmu-miR-3062-5p, mmu-miR-149-5p, mmu-miR-181a-5p
